Transcription factor: Ikzf1 (IKAROS family zinc finger 1) (part 5 of 6)
Species: Mus musculus
Database: UniBind robust binding sites
Method: ChIP-seq peaks with a well-placed motif match, within 1000 bases of a transcription start site; from most of the collection's experiments

Genes with a site, most supported first, continued:
Zdhhc24, B4gat1, Gm50388, Ccdc85b, Ovol1, ENSMUSG00000117861, Znrd2, Gm50387, Ltbp3, Scyl1, Neat1, ENSMUSG00000098543, ENSMUSG00000098974, ENSMUSG00000098986, Dpf2, Gm42067, Sac3d1, Gm14965, Gm50151, Kcnk4, Dnajc4, Stip1, Cox8a, Naa40, Zfta,
9830166K06Rik, Tex54, Tmem223, Gm50139, Lrrn4cl, Ganab, Rab3il1, Fads2, ENSMUSG00000118330, Gm5692, Ms4a6c, ENSMUSG00000099757, Gm8369, Ms4a6b, Gm38275, Dtx4, Or5b24, Carnmt1, Pabir1, Pip5k1b, Foxd4, Rcl1, A930007I19Rik, Il33, Papss2,
Pten, Ifit3b, Pank1, Mir1950, Gm47735, Tnks2, Gm38345, Lgi1, Hells, Aldh18a1, Ccnj, Zfp518a, Mir8092, Lcor, Slit1, ENSMUSG00000088220, Frat2, Marveld1, Got1, Fbxl15, Psd, Arl3, Sfxn2, Cnnm2, Sh3pxd2a,
Cfap43, Cfap58, Gm30381, ENSMUSG00000088855, ENSMUSG00000118369, Mir6715, Rab11fip2, ENSMUSG00000091378, ENSMUSG00000043623, Fam204a, Meig1, Cdnf, Gm13185, Sephs1, Gm38386, Gata3, Gm13256, ENSMUSG00000103570, Taf3, Sfmbt2, Rbm17, Il2ra, Gm13320, Skida1, Spag6,
4930447M23Rik, 4921504E06Rik, Gm38383, Tprn, Paxx, C8g, Fbxw5, Traf2, Edf1, Inpp5e, Snhg7os, Adamts13, Mymk, Ddx31, Gtf3c4, Sptan1, Dync2i2, Nup188, Dolk, Dolpp1, Gm32316, ENSMUSG00000075416, Abl1, Gm13427, Golga2,
Swi5, Mir3154, Mir199b, Bbln, Lcn2, Dpm2, Tor2a, Niban2, Gm13523, ENSMUSG00000052951, Mvb12b, Mapkap1, Ttll11, Strbp, Scai, Cacnb4, Wdsub1, Cd302, Scn2a, Cers6, Nostrin, Klhl23, Ssb, Metap1d, 6430710C18Rik,
ENSMUSG00000086576, Nfe2l2, E030042O20Rik, Osbpl6, Zswim2, Btbd18, Timm10, Pacsin3, Creb3l1, Trp53i11, Lrrc4c, Gm13872, Gm13876, Eif3m, Mettl15, ENSMUSG00000096764, Fmn1, ENSMUSG00000085448, Zfp770, Mir674, Bub1b, Inafm2, Ccdc32, Nusap1, Oip5,
Itpka, Gm52968, Zfp106, AV039307, Ttbk2, Mapda, Lcmt2, Ell3, Trim69, Rps12-ps10, Sord, Slc28a2, Dut, Ncaph, Mrps5, Bub1, Gm23101, Gm14010, Slc20a1, ENSMUSG00000086637, Snord110, Ptpra, Dnaaf9, Atrn, ENSMUSG00000085566,
Prnd, Gpcpd1, Crls1, Gm14104, Lrrn4, Jag1, Kif16bos, Gm5535, ENSMUSG00000085127, Snord17, ENSMUSG00000082313, Crnkl1, Cfap61, Gm14120, Gzf1, Gm14132, ENSMUSG00000084935, H13, Mcts2, Tpx2, Foxs1, Tm9sf4, Nol4l, E2f1, Pxmp4,
Gm14215, Ahcy, ENSMUSG00000109877, Ggt7, Cep250, Spag4, Rbl1, Platr27, Ctnnbl1, Gm20412, Tgm2, Ralgapb, Gm826, Wfdc15a, Svs5, ENSMUSG00000083740, Ctsa, Neurl2, Pltp, Pcif1, Ncoa5, Gm14267, ENSMUSG00000087684, ENSMUSG00000085411, Ripor3,
Gm14236, Pard6b, ENSMUSG00000087648, Gm22704, ENSMUSG00000080415, Rae1, Gnasas1, ENSMUSG00000098342, ENSMUSG00000098535, Gm17180, Osbpl2, Slco4a1, Mir124a-3, ENSMUSG00000098051, Prpf6, Il7, Gm16685, Gm17806, Myef2l, Fabp4, Ralyl, ENSMUSG00000102215, ENSMUSG00000103626, ENSMUSG00000048106, Hps3,
Gm43672, Mir3092, Pld1, Mynn, Exosc9, Bbs7, Afg2a, Nudt6, Gm7815, Larp1b, Jade1, ENSMUSG00000103843, ENSMUSG00000102715, Gm5103, 5031434O11Rik, Gm38200, Mgst2, ENSMUSG00000104161, Cog6, Supt20, P2ry12, B430305J03Rik, Rsrc1, ENSMUSG00000102677, Gm35584,
Bche, Gm25846, Gask1b, ENSMUSG00000102191, Gria2, Pdgfc, Dclk2, Cd1d2, Kirrel1, ENSMUSG00000092876, Mir3093, Mir9-1, ENSMUSG00000093390, Rit1, ENSMUSG00000086389, S100a8, Mrpl9, Oaz3, Rfx5, Mir7013, Psmd4, Arnt, Ctss, ENSMUSG00000106640, Sf3b4,
ENSMUSG00000097204, ENSMUSG00000097299, ENSMUSG00000097539, Ankrd34a, Pias3, Acp6, Bcl9, Pde4dip, Hmgcs2, Dennd2c, Trim33, Olfml3, Gm10964, ENSMUSG00000085754, Hipk1, Ppm1j, Inka2, AI504432, Cym, Ahcyl1, ENSMUSG00000106426, ENSMUSG00000089664, Gm12525, Psrc1, Gm12522,
Gm26358, Agl, Rwdd3, F3, Gm43823, Bcar3, Gm43010, ENSMUSG00000104859, Gm43723, Gm15540, Gm43614, Gm38006, Selenof, Hs2st1, ENSMUSG00000105797, Usp33, Gm24395, Msh4, Ankrd13c, Lyn, Gm24337, ENSMUSG00000085295, Ca8, Chd7, Ndufaf6,
Cdh17, Rbm12b2, Cibar1, Ttpa, Gm11903, ENSMUSG00000081592, Rragd, Smu1, Sigmar1, Sit1, 5730488B01Rik, Gm12678, Gm12493, Xpa, Trim14, Tgfbr1, Nipsnap3b, Rps15a-ps8, Tmem38b, ENSMUSG00000082111, Pakap, D630039A03Rik, Lpar1, ENSMUSG00000086470, Ugcg,
Susd1, ENSMUSG00000096713, Wdr31, Col27a1, Cdk5rap2, Megf9, Plin2, Acer2, Klhl9, Gm26566, Mtap, Tusc1, Fggy, Gm24468, Dnajc6, Slc35d1, Acot11, 4933424M12Rik, Lrp8, Magoh, Btf3l4, Osbpl9, Cdkn2c, Mknk1, Lurap1,
Tesk2, ENSMUSG00000086417, Ptch2, Plk3, ENSMUSG00000070834, ENSMUSG00000094405, Slc6a9, Kdm4a, Slc2a1, ENSMUSG00000086683, Zfp691, Ppt1, Nt5c1a, Bmp8a, ENSMUSG00000089588, Gnl2, Csf3r, Ago4, Gm25604, Sfpq, Tlr12, Trim62, Zbtb8a, Gm12967, ENSMUSG00000099322,
1700003M07Rik, ENSMUSG00000073752, ENSMUSG00000084869, Xkr8, Hmgn2, Dhdds, Man1c1, Gm12982, ENSMUSG00000085002, Hmgcl, Id3, C1qb, C1qc, C1qa, Ece1, Kif17, Camk2n1, Akr7a5, Slc66a1, Mrto4, Emc1, 4930515B02Rik, Padi2, Sdhb, Cplane2,
ENSMUSG00000048406, Dnajc16, Fhad1, 4930455G09Rik, Zfp933, 2510039O18Rik, Clcn6, Pex14, Cenps, Gm13065, Gm13070, Spsb1, H6pd, Gpr157, Gm13091, Gm9768, Icmt, Rpl22, Tprg1l, Hes5, Plch2, Acap3, Pusl1, Gm37090, Cldn12,
Sri, Abcb4, Hgf, Cd36, Fgl2, Srpk2, Pus7, Snhg26, Hycc1, Tmub1, ENSMUSG00000105858, Kmt2c, Cnpy1, ENSMUSG00000093875, Emilin1, Ift172, Gm43659, Nicol1, Fam193a, Gm43457, Gm42867, Msantd1, Rgs12, Ablim2, Jakmip1,
Zbtb49, Lyar, Rab28, Gm43181, Gm42982, Tapt1, Gm42984, Lap3, Sel1l3, Cckar, Pcdh7, 4932441J04Rik, ENSMUSG00000093029, Pds5a, Gm43769, Bend4, ENSMUSG00000085363, Atp8a1, Gm5108, 4930425K10Rik, Gnpda2, Gm43717, Txk, Slain2, ENSMUSG00000052154,
Dcun1d4, Aasdh, Srp72, Spmap2l, Cenpc1, Stap1, Rufy3, Mkrn1-ps1, Adamts3, Pf4, Cxcl1, Gm19619, Btc, Uso1, Septin11, Gm43173, Anxa3, ENSMUSG00000045238, Gm17092, Enoph1, Lin54, Gm19620, Plac8, Gm15777, Coq2,
Hpse, Klhl8, Gbp11, Gm26519, Rps15a-ps5, Gm22557, Gm26692, ENSMUSG00000105421, ENSMUSG00000072762, Gm15446, Zfp605, Ddx51, Noc4l, Pitpnb, ENSMUSG00000099219, Gm27680, Srrd, Hps4, Sart3, Iscu, Gm57857, Sppl3, Pxn, Rplp0, C330018A13Rik,
Cfap73, Rasal1, Oas1g, Trafd1, Hvcn1, Pptc7, Fam216a, Gpn3, Atp2a2, Ift81, ENSMUSG00000087336, Gm49027, Vps33a, Gm43797, Hcar1, Denr, Abcb9, Rilpl2, Atp6v0a2, Ccdc92, Zfp664, Ubc, Gm10382, Castor2, Gm15627,
Gtf2ird1, Gm42882, Clip2, Gm42884, ENSMUSG00000072573, Mettl27, 4933404O12Rik, Slc12a9, ENSMUSG00000029720, Fbxo24, Cnpy4, Taf6, Zfp68, Gm42815, Fam20c, Mafk, ENSMUSG00000064694, Gm42423, Ttyh3, ENSMUSG00000093344, Ints15, Gm42501, Daglb, Cyth3, Lmtk2,
Bhlha15, Cdk8, Gm15739, Gsx1, Hmgb1, Pds5b, Pon2, Nxph1, Samtor, Tfec, Cav2, Cped1, Gm26021, Gm1401, D630045J12Rik, Zc3hav1l, Tbxas1, Hipk2, Slc37a3, Dennd2a, Gm37878, Trbv12-2, Trbv13-2, Trbv13-3, Trbv20,
Trbv23, Cul1, ENSMUSG00000052241, Gm25283, Rny3, Zfp398, Zfp783, Zfp956, Gm6443, ENSMUSG00000092928, Zfp862-ps, Gm5111, Gimap7, Pals2, Gsdme, Osbpl3, Cbx3, ENSMUSG00000099068, Hoxa3, Gm28308, Hoxa10, ENSMUSG00000108060, Ggct, Nt5c3, Vmn1r4,
Lancl2, Gm43905, Tnip3, E230016M11Rik, A430010J10Rik, Il12rb2, Gm42889, Igkv2-137, Igkv9-124, ENSMUSG00000106630, Igkv2-112, Igkv1-110, Igkv16-104, ENSMUSG00000106187, Igkv12-98, Igkv10-94, Igkv4-92, Igkv1-88, Igkv13-76, Igkv4-56, Igkv8-26, Igkv6-23, Igkv6-20, Igkv8-18, Igkv6-13,
ENSMUSG00000105646, Igkc, Thnsl2, Fabp1, Cd8b1, Smyd1, Gm44175, Kdm3a, Gm26628, Sh2d6, Tmsb10, Suclg1, Mrpl19, Hk2, Wbp1, Rtkn, Vax2, Vax2os, ENSMUSG00000098848, Tgfa, Cnbp, ENSMUSG00000107798, H1f10, Gm5577, ENSMUSG00000106591,
Rab7, Kbtbd12, Abtb1, Tpra1, Gm1965, Plxna1, Zxdc, Gm44278, Slc6a6, Fgd5, Arl6ip5, Mitf, ENSMUSG00000107989, Gm44439, Edem1, Creld1, Brk1, Gm44167, Hrh1, Mkrn2, Raf1, ENSMUSG00000107994, Cand2, Gm44206, Gm44154,
Zfp248, Cacna1c, Adipor2, Tmem121b, Hdhd5, Cecr2, Bid, 1700063H04Rik, Aicda, Slc2a3, C3ar1, Clec4a3, Clec4a4, Clec4b1, Clec4a2, Clec4d, Clec4e, C1s1, C1rb, Mir141, Gm29008, P3h3, Mlf2, ENSMUSG00000065765, Lpar5,
Mir7045, Tapbpl, Tnfrsf1a, Rad51ap1, 9330179D12Rik, ENSMUSG00000106843, Itfg2, A2ml1, Gm44420, Klrb1c, Gm44000, Olr1, Gabarapl1, ENSMUSG00000097675, Klri2, Klra5, Klra2, 4933406J09Rik, Gm44448, Gm44238, Recql, Golt1b, Cmas, Sult6b2, Bcat1,
Kras, Gm15706, Gm44428, Sspn, Gm44086, Itpr2, Klhl42, 4732416N19Rik, ENSMUSG00000085355, Resf1, Bicd1, Tarm1, Tsen34, Mboat7, Rps9, Pira12, ENSMUSG00000108712, U2af2, Rasl2-9, Zfp551, Trim28, Mzf1, Lig1, Zswim9, ENSMUSG00000087915,
Nop53, ENSMUSG00000093249, Zfp541, Meis3, C5ar1, Tmem160, Gm29443, Prkd2, Pnma8b, Hif3a, Sympk, Foxa3, Fosb, Ppp1r13l, Apoe, Nectin2, Bcam, Gm26600, Bcl3, Ceacam19, Pvr, Zfp112, Tmsb10b, Rabac1, Mir7048,
Gsk3a, Cic, Erich4, Bckdha, Shkbp1, Blvrb, Hipk4, Map3k10, Zfp607b, Zfp850, Zfp36, Gm44710, Paf1, Med29, Gm53047, Wdr87, Zfp27, Mir7668, Zfp74, Gm26920, Zfp566, Zfp146, Gm5113, Cox7a1, Alkbh6,
Sdhaf1, Psenen, U2af1l4, Gm49396, Upk1a, Tmem147, Tmem147os, Gm29439, Cd22, Fxyd7, Lgi4, Hpn, ENSMUSG00000104113, Gm12783, Gm12778, Rgs9bp, ENSMUSG00000108332, Gm20449, 2610021A01Rik, Zfp819, Napsa, Ptov1, ENSMUSG00000109111, Snord35b, Slc17a7,
Trpm4, Bax, 0610005C13Rik, Izumo1, Fut2b, Cyth2, Gm45444, Kdelr1, Uevld, Tmem86a, Gm45474, Gm14377, Trpm1, Nsmce3, Lrrk1, Asb7, Lins1, 4833412C05Rik, Igf1r, Fam169b, ENSMUSG00000086628, Mctp2, Agbl1, Aen, Pex11a,
Wdr93, Arpin, Hddc3, Furin, Blm, Zscan2, Platr32, Pde8a, Ap3b2, ENSMUSG00000030636, ENSMUSG00000109383, 4933430H16Rik, Gm45838, Mesd, Gm49493, Zfand6, Gm44860, Tmem126b, Ccdc90b, Ddias, Prcp, Tenm4, C230038L03Rik, Gab2, Aqp11,
Myo7a, ENSMUSG00000097749, Acer3, ENSMUSG00000109149, Gm44975, Uvrag, Slco2b1, Folr1, Il18bp, Trim30d, Trim3, Gm22504, Tpp1, Mrpl17, Lmo1, Irag1, Usp47, Btbd10, Sox6, ENSMUSG00000030664, Plekha7, Tmc5, Knop1, Iqck, Slc68a2,
Cdr2, Mettl9, ENSMUSG00000053358, Prkcb, Tnrc6a, Slc5a11, Arhgap17, Kdm8, Eif3c, Gdpd3, Kctd13, Gm21984, Gm44729, Zfp768, ENSMUSG00000084964, Rgs10, Gm43580, 9430038I01Rik, Ppp2r2d, Mapk1ip1, Lrrc27, Stk32c, Gm45328, Pwwp2b, Spef1l,
Or12j3, Ifitm6, Hras, Lrrc56, Gatd1, Tollip, Gm25416, Syt8, Osbpl5, Ppfia1, Gm16180, Zfp958, ENSMUSG00000040467, Mir7654, Tnfsf13b, ENSMUSG00000085573, Lamp1, Rasa3, Gm16350, Ddhd2, Gm17484, Lsm1, Bag4, Hgsnat, Gm45267,
Nrg1, Wrn, Purg, Gm9951, Dusp4, Ppp1r3b, Gm45469, Pcm1, Cyp4v3, Slc25a4, Gm8575, Stox2, E030037K01Rik, Wwc2, Dctd, Spcs3, Asb5, Fbxo8, Cep44, Hdnr, 2500002B13Rik, ENSMUSG00000110289, ENSMUSG00000109797, Ddx60, Gm45418,
Marchf1, Zfp964, Gatad2a, Tmem161a, Cope, Ddx49, Comp, Crtc1, Crlf1, Fkbp8, Pde4c, Rpl18a, Map1s, Abhd8, Plvap, Tmem221, Pgls, B3gnt3, Gm45694, Eps15l1, Gm45779, Tmem38a, Smim7, Tom1, Gm45822,
Hmox1, Rbmxl1, Gm8077, ENSMUSG00000094594, Gab1, Adgrl1, ENSMUSG00000074215, Gm37352, Ier2, Trmt1, Gadd45gip1, Gcdh, Klf1, Rtbdn, ENSMUSG00000118643, Junb, Get3, Wdr83, Wdr83os, ENSMUSG00000098439, Siah1a, ENSMUSG00000074178, ENSMUSG00000098434, Zfp423, Cyld,
Gm6658, Rbl2, Rpgrip1l, Fto, ENSMUSG00000046413, Crnde, Gnao1, Gm30606, Ccl22, Katnb1, Setd6, 4930513N10Rik, Cklf, Elmo3, Enkd1, 4933405L10Rik, Gfod2, Zfp90, ENSMUSG00000054069, Utp4, Derpc, Zfhx3, St3gal2, Gm53030, Vat1l,
Maf, Gm38379, Clmb, ENSMUSG00000088416, Fbxo31, Zfp276, Spire2, Mc1r, Gm38092, ENSMUSG00000089745, ENSMUSG00000090118, Disc1, Ntpcr, Gm10719, Gm10718, Gm17535, Gm10715, Casp1, Mmp12, Taf1d, Gm5119, Shfl, Keap1, Dnm2, Tmed1,
Anln, Rp9, Bbs9, Dpy19l1, Gm47772, Ets1, Rpusd4, Sir2l1, Ddx25, Chek1, Siae, Spa17, Or10g9b, Sorl1, ENSMUSG00000111167, Usp2, Nlrx1, Hmbs, Vps11, Gm26306, Cxcr5, Mir7086, Bace1, Pcsk7, Rnf214,
2310030G06Rik, Ppp2r1b, Sik2, 4930550C14Rik, ENSMUSG00000087801, Tspan3, Lingo1, Scamp5, Cox5a, Islr2, Gm20275, Rplp1, Smad6, Igdcc3, Ppib, Fbxl22, Aph1b, Gm47047, Ice2, ENSMUSG00000086399, Myo1e, Gm37660, Nedd4, Gm44503, Dnaaf4,
ENSMUSG00000109032, Hmgcll1, Gm26903, Cgas, Mto1, Gm17324, Filip1, Gm20648, Htr1b, Bckdhb, Gm36278, Ibtk, ENSMUSG00000103715, Tpbg, Snhg5, Bcl2a1d, Gm37560, Gm17944, Slc9a9, Pxylp1, Slc25a36, Pik3cb, Ppp2r3a, ENSMUSG00000088324, Gm7364,
Srprb, Tmem108, Uba5, Acad11, Acp3, Camkv, Gm37974, Amigo3, Nicn1, Rhoa, Tcta, Usp19, Qrich1, Nckipsd, Camp, Nbeal2, Gm42470, Myl3, Prss43, Ccr4, Dync1li1, Osbpl10, ENSMUSG00000098127, Stt3b, Gm48038,
Rbms3, Gm17396, Acvr2b, Gm47320, Exog, 4930516B21Rik, ENSMUSG00000111498, Rpl14, 5830454E08Rik, Ctnnb1, Trak1, Higd1a, ENSMUSG00000111079, Snrk, Gm47128, Ccr9, Gm2774, Ccr1, Tbc1d25, Dynlt3, Gpr34, Akap17b, Upf3b, Gm37564, Sh2d1a,
Utp14a, Zfp449, Ints6l, Arhgef6, Rbmx, Fgf13, Bcap31, Abcd1, Irak1, Mir718, Mir5132, Emd, Lage3, Tbl1x, Pcyt1b, Pdzd11, Kif4, Slc7a3, Zmym3, Nono, Rtl5, Hdac8, Phka1, Gm14848, Xist,
Jpx, ENSMUSG00000099189, Uprt, Pbdc1, ENSMUSG00000081395, P2ry10, Pabpc5, Cldn34c1, Armcx3, Mir7093, Bex3, BC065397, Slc25a53, Fam199x, Pwwp3b, Pak3, Gnl3l, Ubqln2, Acot9, Map7d2, Sh3kbp1, Gm15201, Rbbp7, Piga, Ofd1,
Trappc2, Gm15239, Prps2, Sox17, Gm37587, Gm37277, ENSMUSG00000102706, St18, Adhfe1, Snord87, Tcf24, Slco5a1, Lactb2, Gm5523, Msc, ENSMUSG00000054493, Rdh10, Stau2, Gm20587, ENSMUSG00000099343, Gm28822, Sdhaf4, ENSMUSG00000102495, Gm26418, Khdrbs2,
Gm25814, Rab23, Bag2, Mir5103, ENSMUSG00000102336, Cfc1, Neurl3, ENSMUSG00000087589, Cox5b, Actr1b, Gm33533, ENSMUSG00000103159, ENSMUSG00000102231, Gm37135, ENSMUSG00000102650, Lyg1, Rev1, Gm16151, Gm16152, ENSMUSG00000103531, Rnf149, ENSMUSG00000097083, Creg2, Gm37347, Slc9a2,
Gm28634, Pou3f3, ENSMUSG00000060424, Gm20646, Gm29610, ENSMUSG00000100701, Gm26352, Gm38211, Col5a2, ENSMUSG00000084817, Gm8326, Dnah7c, 9330175M20Rik, ENSMUSG00000101702, Gm6801, Dnah7a, Mir7681, Hecw2, ENSMUSG00000102642, Rftn2, ENSMUSG00000097649, Satb2, Spats2l, Aox1, ENSMUSG00000089822,
Clk1, Als2, Gm28411, Gm18829, Gm4208, ENSMUSG00000102140, Lancl1, Fn1, Apol7d, ENSMUSG00000094050, Tmem169, Pecr, Igfbp2, Gm37503, Slc11a1, ENSMUSG00000093155, Prkag3, Wnt10a, Fev, Gm28294, Ptprn, Gmppa, Chpf, Tmem198, Gm15180,
Farsb, Fam124b, Gm29125, Ccdc195, Gm37645, Gm38062, Gm36999, Agfg1, ENSMUSG00000093782, Mir6353, Slc16a14, ENSMUSG00000094834, Gm28100, Spata3, Snora75, Nucleolin, ENSMUSG00000073627, Gm29097, Gm37447, Mroh2a, Glrp1, Gm29336, 1700067G17Rik, Agap1, Drc11,
4930434B07Rik, Scly, Ilkap, Hdac4, Otos, Gpc1, Mir149, Rnpepl1, 5033417F24Rik, Pask, Ppp1r7, Stk25, Pdcd1, 1810006J02Rik, Gm7967, Rnf152, Gm17634, Gm18801, Phlpp1, Gm20753, ENSMUSG00000100247, Mir3473f, ENSMUSG00000103348, Kdsr, Dsel,
ENSMUSG00000101224, Cfap221, ENSMUSG00000081130, Zranb3, R3hdm1, Pfkfb2, Gm29427, Gm37084, Avpr1b, ENSMUSG00000088779, Tmcc2, Kdm5b, Syt2, Elf3, Ipo9, Tnnt2, Igfn1, Tmem9, Ascl5, Kif21b, Gm15850, Gm26781, Gm37293, Gm37124, Gm37080,
Cfh, Gm29022, Rnf2, 2810414N06Rik, 1700025G04Rik, Colgalt2, Apobec4, Gm28792, Lamc2, A830008E24Rik, Ier5, Xpr1, Lhx4, Axdnd1, Cryzl2, Gm7430, Rc3h1, Gm37729, Snord78, Gm23212, Gm37638, Gm31925, Mir199a-2, Dnm3os, Gm37644,
Gorab, Gm29500, Selp, Gm16548, Gm26685, ENSMUSG00000102389, Gm36945, Gm20743, Gm32569, Gm7626, Ildr2, Pogk, Fam78b, Gm16701, ENSMUSG00000102548, Uck2, ENSMUSG00000102909, Ccdc190, Uhmk1, 4930500M09Rik, Fcrla, ENSMUSG00000099119, Tomm40l, B4galt3, Klhdc9,
Nectin4, Gm37145, Igsf9, Vsig8, Ifi214, Ifi213, Gm7871, Ifi207, Ifi205, Or10aa3, Or6k6, Spta1, Opn3, Chml, ENSMUSG00000103367, Gm37280, Adss2, Kif26b, Cdc42bpa, ENSMUSG00000103979, Cnih3, ENSMUSG00000102276, Lbr, Gm37069, ENSMUSG00000104022,
Gm38108, Rpl21-ps1, Gm38358, Mtarc1, Mtarc2, Prox1, Prox1os, Gm28172, Gm38161, Gm2272, Nek2, Gm38037, Traf5, Gm26879, Gm10516, Gm37055, Rcor3, Gm37691, 4930503O07Rik, Plxna2, ENSMUSG00000099208, Fbxo5, Pcmt1, B430219N15Rik, Tab2,
Gm30906, Rab32, Gm47710, Gm46188, Gm20655, 4930405J17Rik, Gm33728, ENSMUSG00000037535, Raet1e, ENSMUSG00000097053, Raet1d, Mir7663, Gm48159, Hint3, Trappc3l, Tspyl1, Gm38231, Marcks, Tube1, Fam229b, Slc60a2b, ENSMUSG00000097890, Mettl24, Gm18305, Cd164,
Gm48670, Gm48671, 9030612E09Rik, Gm47856, Rpl26-ps1, 1700027J07Rik, Gm35154, Popdc1, Lin28b, D030045P18Rik, ENSMUSG00000112766, Nus1, ENSMUSG00000112376, Cep85l, Gm47641, Edar, Anapc16, Ascc1, Spock2, ENSMUSG00000077090, Adamts14, ENSMUSG00000112710, Tysnd1, Fam241b, Ccar1,
Gm26479, ENSMUSG00000088674, Rufy2, Pbld2, Herc4, Gm32255, Egr2, Ank3, ENSMUSG00000052426, Cisd1, Zwint, Rab36, Gm46234, Adora2a, Gstt1, Mif, Mmp11, Gm16220, Zfp280b, Krtap10-29, Gatd3a, Pwp2, Gm47976, ENSMUSG00000112623, ENSMUSG00000112842,
Gm37514, Gm47015, Plpp2, Gzmm, Gm25794, Rnf126, Palm, Cnn2, Cbarp, Gamt, Dazap1, ENSMUSG00000089228, Rexo1, Tmprss9, Gadd45b, Apba3, Mrpl54, Pip5k1c, Gipc3, Smim24, Mir1191b, Celf5, Gm4924, Tdg, Glt8d2,
Gm47170, 4930463O16Rik, Bpifc, Syn3, Gm19989, Gm5174, Stab2, Igf1, Gnptab, Anks1b, Hal, Ntn4, Gm48880, Mrpl42, Mir3058, Gm48427, Gm33782, ENSMUSG00000094249, Gm48507, ENSMUSG00000111981, ENSMUSG00000090665, Gm34983, Gm18409, Gm35722, Gm19233,
Tmtc2, Zdhhc17, Gm19005, Ptprr, Kcnmb4, ENSMUSG00000093404, Gm31593, Saxo6, ENSMUSG00000111972, Grip1, Msrb3, ENSMUSG00000086522, Wif1, ENSMUSG00000112871, Gm48435, Gm48591, Gm35696, Sros1, Mir8104, ENSMUSG00000112417, Mon2, Gm47972, Arhgef25, Mbd6, ENSMUSG00000092593,
ENSMUSG00000040195, Zbtb39, Prim1, ENSMUSG00000111947, Atp5f1b, Snord59a, Gm52965, Spryd4, Il23a, Gm23241, ENSMUSG00000088393, Gm26347, Mir8105, Gdf11, Cd63, Tmt1b, Gm11944, ENSMUSG00000098503, ENSMUSG00000098948, Tug1, Osbp2, 4921536K21Rik, Dusp18, Tcn2, Mtfp1,
Tbc1d10a, Nefh, Ewsr1, Rhbdd3, Emid1, Kremen1, Urgcp, Ube2d-ps, Pgam2, Gm11969, Ogdh, Ppia, H2az2, ENSMUSG00000084231, Ramp3, Vwc2, Gm11998, Meis1, Cep68, Lgalsl, ENSMUSG00000096061, Wdpcp, Mdh1, Gm12052, Gm24917,
Fam161a, Xpo1, Gm12065, ENSMUSG00000086439, Ccdc88a, Psme4, Ubtd2, Npm1, Kcnip1, Nudcd2, Hmmr, ENSMUSG00000085533, ENSMUSG00000045877, Il12b, Gm12159, Clint1, Gm16034, Irgm1, Tgtp2, ENSMUSG00000082116, Flt4, Scgb3a1, Tbc1d9b, Mrnip, Sqstm1,
Mir6919, Gm26542, Ltc4s, Hnrnph1, ENSMUSG00000093734, Col23a1, Sar1b, ENSMUSG00000108218, Fstl4, Uqcrq, Sowaha, ENSMUSG00000054450, Slc22a4, Pdlim4, ENSMUSG00000086039, Slc36a1os, Gm12247, Mrpl22, Irgm2, ENSMUSG00000087347, Or2w3, Or2w3b, Or9e1, H3f4, Gjc2,
Guk1, ENSMUSG00000093572, Zfp867, Llgl1, Mir5100, Slc47a2, Rnf112, Ulk2, ENSMUSG00000020548, ENSMUSG00000118601, Map2k4, Tmem220, Myh10, ENSMUSG00000072809, Vamp2, Hes7, Chd3, Dnah2, ENSMUSG00000083485, Eif4a1, Tnfsf13, Fgf11, Tmem256, Plscr3, Slc2a4,
Dvl2, Asgr2, Clec10a, Bacc1, Arrb2, Vmo1, Eno3, Camta2, Kif1c, Inca1, Nlrp1c-ps, Ube2g1, Ncbp3, Ctns, Shpk, Cluh, Srr, Smg6, Scarf1, Slc43a2, Doc2b, Tlcd3a, Trarg1, Efcab5, Gm45027,
Ssh2, Gm24989, Abhd15, Flot2, Nek8, Mir7653, Rab34, Bltp2, Pigs, Slc46a1, Sarm1, Ccnq, Rhot1, Gm38577, Tmem132e, Ccl9, Ccl4, Dusp14, Lhx1, Bcas3os1, Bcas3os2, Tbx4, ENSMUSG00000088091, Tubd1, Rps6kb1,
Rad51c, Tex14, ENSMUSG00000088184, ENSMUSG00000099291, ENSMUSG00000104856, ENSMUSG00000098641, ENSMUSG00000104896, Mir142b, Mir142, ENSMUSG00000018378, Nme2, ENSMUSG00000099107, ENSMUSG00000099133, Skap1, ENSMUSG00000081249, Sp6, Npepps, Srcin1, Epop, Spmap1, Rpl19, Stac2, Erbb2, ENSMUSG00000085955, Csf3,
Gm12359, Casc3, ENSMUSG00000077285, Atp6v0a1, Mir6928, Naglu, Psmc3ip, Cntnap1, Ezh1, ENSMUSG00000065820, Rdm1, ENSMUSG00000065767, Mpp2, Slc25a39, Fzd2, Gjc1, C1ql1, Plcd3, Acbd4, Fmnl1, Gm11643, Rprml, Mapt, ENSMUSG00000081513, Cyb561,
Gm9910, Gm11672, Icam2, Kpna2, ENSMUSG00000086078, Rgs9, Fam20a, Gm11697, Abca8a, Abca6, Map2k6, ENSMUSG00000087259, 4732490B19Rik, Sstr2, Kif19a, Cd300c2, Cd300e, Rab37, ENSMUSG00000089544, Trim80, Nup85, Recql5, Sap30bp, Ubald2, Prpsap1,
Sphkos, Cygb, Prcd, Mgat5b, 6030468B19Rik, Gm11737, Cbx2, Ccdc40, Tbc1d16, Gaa, Card14, Cep131, ENSMUSG00000085501, Nploc4, Myadml2, Myadml2os, Hmga1b, Ccdc57, Slc16a3, Metrnl, ENSMUSG00000118499, Dnajc27, Gm31938, Hs1bp3, Rhob,
Slc7a15, Matn3, Gm4804, Gm48605, Lpin1, Pdia6, Gm48398, Asap2, Gm19196, Mboat2, 2900060N12Rik, ENSMUSG00000113587, ENSMUSG00000113745, Gm47878, Trappc12, Gm6993, Hbp1, Gm24922, ENSMUSG00000092931, Snx13, 9130015A21Rik, Bzw2, Agmo, ENSMUSG00000114166, ENSMUSG00000077613,
ENSMUSG00000112795, Ap4s1, Mbip, Ttc6, Gm24233, Fkbp3, Vcpkmt, L2hgdh, Dmac2l, 2700049A03Rik, ENSMUSG00000095382, Pcnx4, Gm38170, Sertad4b-ps, Sgpp1, Syne2, Zbtb25, Rab15, Gm48177, Plek2, Plekhh1, Arg2, Gm30025, ENSMUSG00000044062, Plekhd1,
Ccdc177, Susd6, Gm47941, Map3k9, ENSMUSG00000113303, ENSMUSG00000064714, Dcaf4, Gm29361, Acot1, Gm47943, Acot6, Dnal1, Vrtn, Gm17193, Prox2, Gm46369, Jdp2, Gm47863, Gstz1, Gm8557, Galc, Gm47439, Gm40893, Kcnk10, Ttc8,
Gm19951, Gm47206, Gm10432, Gm48585, Gm53034, Ppp4r3a, D130020L05Rik, Atxn3, Mir1936, Gm28373, Gm21971, Unc79, Ifi27l2a, Gm24334, Tcl1b1, Bdkrb1, Gm2800, 4930465M20Rik, Ccdc85c, Gm3379, Wdr20, Mok, 4921507G05Rik, Gm48405, Ankrd9,
Cdc42bpb, ENSMUSG00000097081, Tnfaip2, Mir203, Gm38123, Tmem179, Zbtb42, Cdca4, ENSMUSG00000097476, Ighd, Ighm, Ighj4, Ighj2, Ighj1, Ighd4-1, Ighd3-2, Ighd1-1, Ighd3-1, ENSMUSG00000096670, ENSMUSG00000076646, ENSMUSG00000076655, Ighv11-2, Ighv14-3, Ighv9-1, Ighv12-1,
Gm37838, Ighv10-3, ENSMUSG00000095200, ENSMUSG00000094694, ENSMUSG00000102888, ENSMUSG00000076695, ENSMUSG00000094546, ENSMUSG00000093955, ENSMUSG00000102991, Ighv1-42, ENSMUSG00000094787, Ighv1-55, Ighv1-63, ENSMUSG00000095170, Ighv1-71, Gm18341, Ighv1-76, Ighv1-77, Ighv1-78, Dync2i1, Gm5441, Rapgef5, Gm18955, Macc1, Tmem196,
Calm5, Gm47514, Pitrm1, Gm48890, Gm48889, Gm47826, Zmynd11, ENSMUSG00000088609, Actn2, ENSMUSG00000084734, Gm48682, Gm48783, Gm47884, Gm48017, AW209491, Pou6f2, Trgv5, ENSMUSG00000105715, Trgj1, Trgj2, Trgv2, Trgv1, Gm18131, Aoah, Nkapl,
H2bc13, ENSMUSG00000105580, H2ac15, H3c11, Zfp322a, Btn1a1, H2ac10, ENSMUSG00000105109, H3c4, H2bc6, ENSMUSG00000080741, H1f6, H3c2, H1f1, Trim38, Scgn, Aldh5a1, ENSMUSG00000086448, ENSMUSG00000082861, Sox4, Mboat1, Irf4, ENSMUSG00000084175, Gm11376, ENSMUSG00000087276,
Serpinb1-ps1, Serpinb1b, Gm25043, Gm17083, Tubb2a, Gm47150, Eci2, 1700011B04Rik, Rpp40, Gm47730, Ssr1, Tfap2a, ENSMUSG00000114662, Smim13, Gm37698, Gm33195, Gm47460, Rbm24, ENSMUSG00000089131, Zfp169, ENSMUSG00000053181, Fam120a, Wnk2, Ecm2, Gm47977,
Fbxw17, ENSMUSG00000089341, Gprin1, Zfp346, Slc34a1, Prr7, Mir6944, Tmed9, 1700066J03Rik, Gm48432, Gm48500, Dapk1, Zfp808, Zfp1008, ENSMUSG00000095020, Mir3074-1, Mir24-1, Slc35d2, Prxl2c, ENSMUSG00000110393, Zfp874b, Zfp729b, D030007L05Rik, Lpcat1, Gm46430,
Erap1, Ell2, Nr2f1os, 9330111N05Rik, Gm4211, Adgrv1, ENSMUSG00000114372, ENSMUSG00000050334, Msh3, Dhfr, Ankrd34b, ENSMUSG00000114631, Wdr41, Pde8b, Zbed3, Snora47, Gm47577, Tnpo1, Gm47057, ENSMUSG00000097828, ENSMUSG00000114282, Naip1, Slc30a5, Gm37830, Gm25631,
Rnf180, ENSMUSG00000114422, Ercc8, Ndufaf2, ENSMUSG00000098836, ENSMUSG00000099323, Gapt, ENSMUSG00000114775, ENSMUSG00000086092, Gm48876, Gm3226, Mir449c, Cdc20b, Gpx8, Esm1, Hspb3, Tmem267, 3110070M22Rik, Anxa2r2, ENSMUSG00000094634, ENSMUSG00000072723, Gm26661, Kctd6, Fezf2, Cdhr18,
ENSMUSG00000114789, Gm8517, Thrb, Gm21738, Gm48395, ENSMUSG00000114937, ENSMUSG00000099966, Plau, Ap3m1, Adk, Dusp13b, Samd8, ENSMUSG00000114288, ENSMUSG00000114922, 4933413J09Rik, Slmap, Gm7565, Il17rd, Erc2, Gm50467, Stimate, Glt8d1, Spcs1, Nt5dc2, Stab1,
Nisch, Gm49791, Gm49029, Gm25498, Gm49032, Dydc1, ENSMUSG00000089901, Gm49101, Gm21010, Gnpnat1, ENSMUSG00000086124, ENSMUSG00000082475, Cdkn3, Mir378c, Gm49137, Gm49004, Gm49302, ENSMUSG00000021846, Gm49307, Or5au1, Trav9n-1, Trav8n-2, Trav15-1-dv6-1, Trav13-2, Trav8-2,
Or6e1, Rem2, Slc22a17, ENSMUSG00000100162, Carmil3, Cideb, Adcy4, Nynrin, Cbln3, Khnyn, Mcpt2, Mcpt8, 1700129C05Rik, ENSMUSG00000090881, Shisa2, ENSMUSG00000115627, Kpna3, 4930556J02Rik, Spryd7, Ints6, ENSMUSG00000084465, Defb47, Fam167a, Pinx1, Sox7,
Fzd3, Fbxo16, ENSMUSG00000114618, Adra1a, Ebf2, ENSMUSG00000114621, Stc1, ENSMUSG00000114833, Tnfrsf10b, Reep4, 2410012E07Rik, Gm49131, Sucla2, Gm49165, Gm49164, Tsc22d1, ENSMUSG00000115092, 1700108F19Rik, Tnfsf11, Tdrd3, Pcdh9, Bora, Mzt1, Klf5, ENSMUSG00000054391,
Klf12, ENSMUSG00000115821, Lmo7, ENSMUSG00000053821, Gm5854, Cln5, Mycbp2, 1700087I21Rik, ENSMUSG00000115762, Slain1, ENSMUSG00000093192, Rbm26, Mir18, Mir17, Sox21, Sox21os1, Gm22379, Cldn10, Gm49179, Farp1, ENSMUSG00000085133, Gm33299, Gm9395, Clybl, Gm5089,
Zic5, ENSMUSG00000114998, ENSMUSG00000115116, Dab2, Fyb1, Lifr, Cplane1, ENSMUSG00000095663, 1700047G03Rik, Pdzd2, Gm38341, Otulinl, ENSMUSG00000115161, ENSMUSG00000068964, Ropn1l, Gm49208, Gm49285, 1700084J12Rik, Mir599, Mir875, Gm34150, Pabpc1, ENSMUSG00000115537, Gm24833, Ncald,
Gm35019, Gm41307, Gm49090, Rims2, 9330182O14Rik, Gm26684, Sntb1, Sack1a, Gm15943, Zfp572, Pvt1, ENSMUSG00000098998, ENSMUSG00000099295, Gm49014, Gm41336, ENSMUSG00000115752, Ccn4, Gm17035, 1700012I11Rik, ENSMUSG00000095149, Peg13, ENSMUSG00000096173, Gm22106, Gm28069, 9030619P08Rik
